Gene class: Elevated expression in Megakaryocyte-Erythroid progenitors (cell type)
Species: Homo sapiens
Database: Human Protein Atlas

Genes (230):
- RIPK2: (cell type enhanced, 241.7 nCPM)
- PRKACB: (cell type enhanced, 474.2 nCPM)
- HNRNPA1: (cell type enhanced, 597.4 nCPM)
- PSTPIP2: (cell type enhanced, 242.4 nCPM)
- GATA1: (cell type enhanced, 80.7 nCPM)
- RAB37: (cell type enhanced, 65.5 nCPM)
- FLT3: (cell type enhanced, 150.0 nCPM)
- PKIG: (cell type enhanced, 400.4 nCPM)
- ANKRD27: (cell type enhanced, 142.1 nCPM)
- NHLRC1: (cell type enhanced, 5.0 nCPM)
- RNF220: (cell type enhanced, 1149.7 nCPM)
- SLC2A14: (cell type enhanced, 23.4 nCPM)
- NFE2: (cell type enhanced, 78.3 nCPM)
- HOXA10: (cell type enhanced, 1.1 nCPM)
- ZNF804B: (cell type enhanced, 319.4 nCPM)
- H1-3: (cell type enhanced, 107.8 nCPM)
- ADAMTS3: (cell type enhanced, 117.1 nCPM)
- STAT5A: (cell type enhanced, 121.7 nCPM)
- PXT1: (cell type enhanced, 7.3 nCPM)
- ZNF492 (zinc finger protein 492): (cell type enhanced, 6.9 nCPM)
- TMC8 (transmembrane channel like 8): (cell type enhanced, 67.5 nCPM)
- SEPTIN6: (cell type enhanced, 245.8 nCPM)
- VWDE: (cell type enhanced, 72.4 nCPM)
- PLA2G6: (cell type enhanced, 250.9 nCPM)
- RRS1: (cell type enhanced, 9.1 nCPM)
- APOBEC3C: (cell type enhanced, 4.7 nCPM)
- ICAM4: (cell type enhanced, 36.7 nCPM)
- CENPVL3: (cell type enhanced, 2.6 nCPM)
- SPN: (cell type enhanced, 7.3 nCPM)
- XRCC2: (cell type enhanced, 20.9 nCPM)
- ELMO1: (cell type enhanced, 1805.9 nCPM)
- PDZD8: (cell type enhanced, 1099.2 nCPM)
- FAM117A: (cell type enhanced, 255.4 nCPM)
- HHEX: (cell type enhanced, 58.6 nCPM)
- RBM27: (cell type enhanced, 7.8 nCPM)
- PARP15: (cell type enhanced, 33.3 nCPM)
- MINPP1: (cell type enhanced, 121.1 nCPM)
- COL6A5: (group enriched, 10.4 nCPM)
- IKZF1: (cell type enhanced, 281.4 nCPM)
- P2RX1: (cell type enhanced, 142.0 nCPM)
- GAB3 (GRB2 associated binding protein 3): (cell type enhanced, 126.5 nCPM)
- EMID1: (cell type enhanced, 165.0 nCPM)
- LDB1: (cell type enhanced, 91.4 nCPM)
- FREM1: (cell type enhanced, 508.4 nCPM)
- AGTR1: (cell type enhanced, 84.1 nCPM)
- CRYGD (crystallin gamma D): (cell type enhanced, 4.5 nCPM)
- H2AC15: (cell type enhanced, 29.0 nCPM)
- CNRIP1: (cell type enhanced, 191.3 nCPM)
- TSPAN32: (cell type enhanced, 59.3 nCPM)
- PTGER2: (cell type enhanced, 24.5 nCPM)
- ZNF850: (cell type enhanced, 40.6 nCPM)
- TWNK: (cell type enhanced, 15.1 nCPM)
- SIAH2: (cell type enhanced, 266.3 nCPM)
- ANGPT1 (angiopoietin 1): (cell type enhanced, 212.6 nCPM)
- STXBP5: (cell type enhanced, 830.1 nCPM)
- GALNT10: (cell type enhanced, 304.5 nCPM)
- EREG: (cell type enhanced, 1194.8 nCPM)
- ICAM2: (cell type enhanced, 64.8 nCPM)
- ENSG00000267001: (cell type enhanced, 1.3 nCPM)
- SLC10A4: (cell type enhanced, 8.4 nCPM)
- S1PR4: (cell type enhanced, 46.9 nCPM)
- P2RY14: (cell type enhanced, 166.1 nCPM)
- MFNG: (cell type enhanced, 34.5 nCPM)
- ZNF385D: (cell type enhanced, 2487.3 nCPM)
- PIP5K1B: (cell type enhanced, 498.3 nCPM)
- CCND2: (cell type enhanced, 41.9 nCPM)
- RYR3: (cell type enhanced, 1227.4 nCPM)
- ADAT2: (cell type enhanced, 58.8 nCPM)
- MLC1: (cell type enhanced, 46.6 nCPM)
- ENSG00000282988: (cell type enhanced, 100.2 nCPM)
- TBXAS1: (cell type enhanced, 383.3 nCPM)
- H1-4: (cell type enhanced, 110.0 nCPM)
- H2BC15: (cell type enhanced, 66.4 nCPM)
- HACD1: (cell type enhanced, 85.3 nCPM)
- CAT: (cell type enhanced, 305.0 nCPM)
- GRAMD4: (cell type enhanced, 121.1 nCPM)
- TMSB15B: (cell type enhanced, 4.1 nCPM)
- ZFPM1: (cell type enhanced, 140.8 nCPM)
- UBASH3A: (cell type enhanced, 8.9 nCPM)
- AMHR2: (cell type enhanced, 9.7 nCPM)
- FANCB: (cell type enhanced, 27.8 nCPM)
- ENSG00000285245: (cell type enhanced, 15.0 nCPM)
- HOXA9: (cell type enhanced, 22.2 nCPM)
- ANKLE1 (ankyrin repeat and LEM domain containing 1): (cell type enhanced, 14.9 nCPM)
- ADAMTS14: (cell type enhanced, 12.8 nCPM)
- DIPK1B: (cell type enhanced, 54.3 nCPM)
- NTRK1: (cell type enhanced, 13.8 nCPM)
- HPDL: (cell type enhanced, 9.1 nCPM)
- TEC: (cell type enhanced, 163.5 nCPM)
- MACIR: (cell type enhanced, 63.3 nCPM)
- CTSW: (cell type enhanced, 56.3 nCPM)
- LIMD2: (cell type enhanced, 3.2 nCPM)
- H2AC11: (cell type enhanced, 41.7 nCPM)
- CSF1: (cell type enhanced, 451.5 nCPM)
- SOX4: (cell type enhanced, 780.2 nCPM)
- FAM178B: (cell type enhanced, 50.1 nCPM)
- PTPN7: (cell type enhanced, 53.0 nCPM)
- OR2T8: (cell type enhanced, 2.8 nCPM)
- ERG: (cell type enhanced, 261.0 nCPM)
- CD109: (cell type enhanced, 200.6 nCPM)
- SMIM10: (cell type enhanced, 39.9 nCPM)
- ATP6V0A2: (cell type enhanced, 174.4 nCPM)
- H4C5: (cell type enhanced, 39.5 nCPM)
- MCM3: (cell type enhanced, 105.9 nCPM)
- PRKCQ: (cell type enhanced, 163.6 nCPM)
- GALR3: (cell type enhanced, 1.1 nCPM)
- GOLGA8O (golgin A8 family member O): (cell type enhanced, 2.6 nCPM)
- ZNRF1: (cell type enhanced, 269.7 nCPM)
- DDX3Y: (cell type enhanced, 211.8 nCPM)
- ST8SIA6: (cell type enhanced, 601.1 nCPM)
- SMCO2: (cell type enhanced, 7.5 nCPM)
- POLE (DNA polymerase epsilon, catalytic subunit): (cell type enhanced, 57.5 nCPM)
- CHEK1: (cell type enhanced, 47.2 nCPM)
- OR4D1: (cell type enhanced, 4.3 nCPM)
- BRIP1: (cell type enhanced, 84.7 nCPM)
- PRKAR2B: (cell type enhanced, 371.8 nCPM)
- DNAJC6: (cell type enhanced, 209.2 nCPM)
- KCNQ5: (cell type enhanced, 1102.3 nCPM)
- P2RX5: (cell type enhanced, 1.3 nCPM)
- OR2AG2: (cell type enhanced, 2.2 nCPM)
- OR2L2 (olfactory receptor family 2 subfamily L member 2): (cell type enhanced, 3.9 nCPM)
- CD40LG: (cell type enhanced, 9.7 nCPM)
- KNTC1: (cell type enhanced, 53.9 nCPM)
- CASP3: (cell type enhanced, 163.5 nCPM)
- NOL8: (cell type enhanced, 113.1 nCPM)
- BLOC1S5: (cell type enhanced, 2.4 nCPM)
- ACSM3: (cell type enhanced, 244.7 nCPM)
- TMEM14C: (cell type enhanced, 73.3 nCPM)
- INTS7: (cell type enhanced, 108.9 nCPM)
- OR56B2: (cell type enhanced, 1.1 nCPM)
- CHST11: (cell type enhanced, 746.2 nCPM)
- CHML: (cell type enhanced, 8.2 nCPM)
- BMP2K: (cell type enhanced, 473.9 nCPM)
- MATR3: (cell type enhanced, 8.2 nCPM)
- MYCT1: (group enriched, 131.3 nCPM)
- GLOD5: (cell type enhanced, 34.5 nCPM)
- GATA2: (cell type enhanced, 162.6 nCPM)
- H4C1: (cell type enhanced, 6.7 nCPM)
- TXK: (cell type enhanced, 132.9 nCPM)
- MYO1G: (cell type enhanced, 24.1 nCPM)
- ENSG00000285130: (cell type enhanced, 40.0 nCPM)
- KYNU: (cell type enhanced, 251.1 nCPM)
- ZMYND8: (cell type enhanced, 597.4 nCPM)
- HSH2D: (cell type enhanced, 111.7 nCPM)
- TAL1: (cell type enhanced, 71.1 nCPM)
- POLE2: (cell type enhanced, 84.1 nCPM)
- SLFN11: (cell type enhanced, 58.1 nCPM)
- FAM124B: (cell type enhanced, 167.6 nCPM)
- BEND4: (cell type enhanced, 13.6 nCPM)
- CLEC11A (C-type lectin domain containing 11A): (cell type enhanced, 117.1 nCPM)
- SLC39A3: (cell type enhanced, 4.3 nCPM)
- PRR11: (cell type enhanced, 24.7 nCPM)
- MCM6: (cell type enhanced, 62.8 nCPM)
- ZNF619: (cell type enhanced, 1.5 nCPM)
- RFX7: (cell type enhanced, 466.3 nCPM)
- PLCXD1: (cell type enhanced, 87.2 nCPM)
- RNF130: (cell type enhanced, 1592.7 nCPM)
- NPR3: (cell type enhanced, 57.0 nCPM)
- MCM2: (cell type enhanced, 38.4 nCPM)
- CD69: (group enriched, 1084.5 nCPM)
- DNMT3B: (cell type enhanced, 26.9 nCPM)
- IL9R: (cell type enhanced, 1.9 nCPM)
- RAC2 (Rac family small GTPase 2): (cell type enhanced, 154.8 nCPM)
- MED12L: (cell type enhanced, 1069.2 nCPM)
- KCNH2: (cell type enhanced, 42.7 nCPM)
- CD84: (cell type enhanced, 95.8 nCPM)
- RIPOR3: (cell type enhanced, 128.4 nCPM)
- MPV17L: (cell type enhanced, 1.1 nCPM)
- CBFA2T3: (cell type enhanced, 205.3 nCPM)
- ITGA4: (cell type enhanced, 675.4 nCPM)
- H4C9: (cell type enhanced, 2.8 nCPM)
- SMIM1: (cell type enhanced, 73.0 nCPM)
- ST6GAL2: (cell type enhanced, 71.3 nCPM)
- SCML2: (cell type enhanced, 42.1 nCPM)
- CDK6: (cell type enhanced, 1460.4 nCPM)
- CD38 (CD38 molecule): (cell type enhanced, 278.9 nCPM)
- GDPD1: (cell type enhanced, 71.5 nCPM)
- HTR1F: (cell type enhanced, 1766.4 nCPM)
- ANK1 (ankyrin 1): (cell type enhanced, 441.9 nCPM)
- TAFA2: (cell type enhanced, 650.6 nCPM)
- OR2AJ1: (cell type enhanced, 2.4 nCPM)
- NKAIN2: (cell type enhanced, 713.5 nCPM)
- C16orf54: (cell type enhanced, 23.1 nCPM)
- ITGA9: (cell type enhanced, 427.4 nCPM)
- WASH6P: (cell type enhanced, 75.0 nCPM)
- CENPK: (cell type enhanced, 81.4 nCPM)
- PHTF1: (cell type enhanced, 661.9 nCPM)
- DTL: (cell type enhanced, 49.9 nCPM)
- MYB (MYB proto-oncogene, transcription factor): (cell type enhanced, 314.5 nCPM)
- DFFB: (cell type enhanced, 80.4 nCPM)
- ELOVL6: (cell type enhanced, 189.3 nCPM)
- PRKG2: (cell type enhanced, 83.3 nCPM)
- RUNX1 (RUNX family transcription factor 1): (cell type enhanced, 1466.1 nCPM)
- EPGN: (cell type enhanced, 86.5 nCPM)
- CRACD: (cell type enhanced, 679.8 nCPM)
- NLRC3 (NLR family CARD domain containing 3): (cell type enhanced, 26.7 nCPM)
- C3orf80: (cell type enhanced, 8.2 nCPM)
- TFR2: (cell type enhanced, 125.9 nCPM)
- ZEB2: (cell type enhanced, 1626.0 nCPM)
- E2F3 (E2F transcription factor 3): (cell type enhanced, 194.6 nCPM)
- MYC: (cell type enhanced, 261.0 nCPM)
- H2BC17: (cell type enhanced, 3.2 nCPM)
- H4C6 (H4 clustered histone 6): (cell type enhanced, 5.4 nCPM)
- NOL4L: (cell type enhanced, 155.9 nCPM)
- SLC14A1: (cell type enhanced, 128.9 nCPM)
- GPR141: (cell type enhanced, 1.9 nCPM)
- BOLA2-SMG1P6: (cell type enhanced, 3.2 nCPM)
- KLF1: (group enriched, 146.4 nCPM)
- EPSTI1: (cell type enhanced, 148.3 nCPM)
- ABCC4: (cell type enhanced, 529.2 nCPM)
- LYL1: (cell type enhanced, 134.3 nCPM)
- TMEM156: (cell type enhanced, 52.6 nCPM)
- H2BC7: (cell type enhanced, 23.1 nCPM)
- MFSD2B (MFSD2 lysolipid transporter B, sphingolipid): (cell type enhanced, 60.2 nCPM)
- AMD1: (cell type enhanced, 546.6 nCPM)
- PTGDR2: (cell type enhanced, 2.6 nCPM)
- BTK: (cell type enhanced, 61.8 nCPM)
- HSF5: (cell type enhanced, 16.7 nCPM)
- TESPA1: (cell type enhanced, 168.6 nCPM)
- H2BC3 (H2B clustered histone 3): (cell type enhanced, 10.3 nCPM)
- ZNF792: (cell type enhanced, 8.2 nCPM)
- CTNNBL1: (cell type enhanced, 461.3 nCPM)
- ZNF804A: (cell type enhanced, 584.4 nCPM)
- DPPA4 (developmental pluripotency associated 4): (cell type enhanced, 64.9 nCPM)
- CYTL1: (cell type enhanced, 271.3 nCPM)
- LMO2: (cell type enhanced, 385.1 nCPM)
- PRSS57: (cell type enhanced, 137.5 nCPM)
- HMGA2: (cell type enhanced, 153.6 nCPM)
- WDHD1: (cell type enhanced, 57.4 nCPM)
- PNMT: (cell type enhanced, 163.3 nCPM)
